Organism: Homo sapiens
Source: miEAA, NPInter precursor

microRNAs (3):
hsa-mir-6766 hsa-mir-6807 hsa-mir-1301

microRNA set: CELF1
